microRNA set: VANGL2
Species: Homo sapiens
Database: miEAA, miRTarBase mature

microRNAs (34):
hsa-miR-1276, hsa-miR-1291, hsa-miR-1297, hsa-miR-186-3p, hsa-miR-2276-5p, hsa-miR-26a-5p, hsa-miR-26b-5p, hsa-miR-3156-5p, hsa-miR-3173-5p, hsa-miR-335-5p, hsa-miR-342-5p, hsa-miR-361-3p, hsa-miR-4313, hsa-miR-4446-5p, hsa-miR-4465, hsa-miR-451b, hsa-miR-4664-5p, hsa-miR-4668-5p, hsa-miR-4733-5p, hsa-miR-4755-5p, hsa-miR-4760-3p, hsa-miR-5006-3p, hsa-miR-5008-5p, hsa-miR-500a-5p, hsa-miR-501-5p,
hsa-miR-5697, hsa-miR-642a-5p, hsa-miR-6747-3p, hsa-miR-6752-3p, hsa-miR-6775-3p, hsa-miR-6799-3p, hsa-miR-6892-3p, hsa-miR-874-5p, hsa-miR-92a-3p
